pectic galactan metabolic process
Arabidopsis thaliana, Gene Ontology annotations

The chemical reactions and pathways involving galactan, a polymer of D-galactosyl units that can be found as a side chain of the pectin rhamnogalacturonan I.

Identifier: GO:0010401
Synonyms: pectic galactan metabolism
Parent terms: is a rhamnogalacturonan I side chain metabolic process
Aspect: biological process
Evidence codes: IMP mutant phenotype

Genes annotated directly (1):
- EPC1 (Nucleotide-diphospho-sugar transferases superfamily protein): involved in, IMP PMID:17426055
